Compound: Puupehedione
Species: Homo sapiens
Database: DSigDB
Evidence: Therapeutic Target Database

Inhibitor (4):
- ALOX12 (arachidonate 12-lipoxygenase, 12S type)
- ALOX15 (arachidonate 15-lipoxygenase)
- ALOX15B (arachidonate 15-lipoxygenase type B)
- ALOX5 (arachidonate 5-lipoxygenase)
